Organism: Homo sapiens
Source: Harmonizome dataset HMDB Metabolites of Enzymes
Set type: metabolite
Association: protein-metabolite associations by manual literature curation
Measurement: association by literature curation

Genes (34):
APOA1, APOA4, APOA5, APOB, APOC3, APOE, CD36, CEL, CES1, CETP, CPT1A, CPT1B, CPT2, DGAT1, DGAT2, LIPA, LIPC, LIPE, LIPF, LIPG, LPL, MGLL, MOGAT1, MOGAT2, MOGAT3,
MTTP, P4HB, PLB1, PNLIP, PNLIPRP1, PNLIPRP2, PNPLA3, PNPLA4, SLC27A1

Gene list: TG(18:1(9Z)/22:0/20:3n6)
Link: http://www.hmdb.ca/metabolites/HMDB49809
